# Charcot-Marie-Tooth disease type 2E

Organism: Caenorhabditis elegans
Source: Alliance of Genome Resources disease annotations
Evidence codes: IEA electronic annotation

A Charcot-Marie-Tooth disease type 2 that has material basis in heterozygous mutation in the light polypeptide neurofilament protein gene (NEFL) on chromosome 8p21.

Associated genes (4):
- ifa-1 (Intermediate filament protein A;Intermediate filament protein ifa-1): implicated via orthology, IEA based on Nefl (Mmu)
- ifa-3 (Intermediate filament protein ifa-3): implicated via orthology, IEA based on Nefl (Mmu)
- ifb-2 (Intermediate filament protein ifb-2): implicated via orthology, IEA based on Nefl (Mmu)
- mua-6 (Intermediate filament protein ifa-2): implicated via orthology, IEA based on Nefl (Mmu)

Identifier: DOID:0110165
Synonyms: autosomal dominant Charcot-Marie-Tooth disease type 2E; Charcot-Marie-Tooth disease, axonal, Type 2E; Charcot-Marie-Tooth neuropathy type 2E; CMT 2E; CMT2E
Parent terms: is a Charcot-Marie-Tooth disease type 2; is a autosomal dominant disease
